# WP_GALANIN_RECEPTOR_PATHWAY

Organism: Homo sapiens
Source: MSigDB 2026.2.Hs, WikiPathways

Galanin receptor pathway

Members (16):
- IL6 (interleukin 6)
- CRP (C-reactive protein)
- VEGFA (vascular endothelial growth factor A)
- CDKN1A (cyclin dependent kinase inhibitor 1A)
- ADIPOQ (adiponectin, C1Q and collagen domain containing)
- POMC (proopiomelanocortin)
- FOS (Fos proto-oncogene, AP-1 transcription factor subunit)
- YAP1 (Yes1 associated transcriptional regulator)
- SLC2A4 (solute carrier family 2 member 4)
- INS (insulin)
- VAMP2 (vesicle associated membrane protein 2)
- CREB1 (cAMP responsive element binding protein 1)
- BCL2L11 (BCL2 like 11)
- CDKN1B (cyclin dependent kinase inhibitor 1B)
- CDKN1C (cyclin dependent kinase inhibitor 1C)
- PPARG (peroxisome proliferator activated receptor gamma)

Exact source: WP4970
